Organism: Homo sapiens
Source: Enrichr library Rummagene signatures
Set type: gene sets mined from supplementary tables of open-access papers
Resource: https://rummagene.com/

Labelled up (414):
ARFGEF1, CYP4F11, PCDH1, SCARB2, HIBADH, SLC35B2, MGST2, TNIP1, GM2A, DOCK8, TXLNA, IVL, C1GALT1, RETSAT, ATP6V0A1, KTN1, IGFBP2, SLC2A14, NDUFB11, MRPL40, ISY1, SLC2A3, OTOF, SQOR, NR0B1,
LAMP2, SCCPDH, LPCAT3, SUN1, RNFT1, TMEM164, MRPS18B, ENDOD1, NDUFA7, TACSTD2, VMP1, ELMOD2, CAT, PTP4A2, ERAL1, SCD, RAB11FIP1, QSOX1, TSPAN13, ATP7A, SULF2, ALOX5, MUC4, SPRR1A, CTBS,
PI4K2A, FOLR1, UBE2D2, HPDL, GORASP2, DBT, AGRN, CTSH, RNF185, NUCB2, CYB5R1, GDA, HIBCH, SNX8, SEC16A, CD40, GTPBP6, PSG7, CES1P1, YY2, ROMO1, PPP1R10, SEC61B, MGLL, SLC27A3,
NDUFB4, CAMK2D, PSCA, VGLL1, PSMB10, GSN, ARHGDIB, BRI3BP, HM13, DCAKD, NDUFB9, HIGD2B, PIGT, JUP, WDR33, GNPTG, ITGB4, ZNF384, OCLN, SLC39A11, POFUT1, CCNK, GRIPAP1, PIGS, MAN1B1,
UBXN4, PLA2G15, CDK13, ZFP37, MLPH, APP, MT-CO2, EPB41L1, SDCBP, PSG3, PBXIP1, PALM2AKAP2, PECR, ICAM1, GABARAPL2, FBLN1, ITPRIP, LPCAT2, TSPAN6, ABCD1, ALG2, INPP4B, MACROD1, RNF149, TIMP1,
RDH14, CYP2S1, PSG4, TOE1, GALNT12, PQBP1, P2RX4, NDUFC2, PEDS1-UBE2V1, B4GALT1, CORO2A, SCAMP1, TOR4A, SLC44A2, CTSA, CNNM4, SBNO1, TGM2, SQSTM1, MAVS, MOCS3, EPHX1, TTYH3, LRCH4, UNG,
GDPD3, ALDH3A1, LAMB3, GNAQ, NAGPA, B4GALT5, TRA2B, GLRX, GGH, KRT15, F11R, CRAT, GTPBP3, LACTB, ABHD16A, NDUFB6, LIMA1, FN1, GOLM1, LGALS3BP, CD82, CYP4F2, MBOAT2, CST3, MUC16,
ERLIN2, KRT4, CD63, FBXO28, SENP2, EPS8, LCLAT1, MRPL28, PNKD, NEU1, GGT7, POGLUT3, TSPAN15, MRPL41, TDRKH, DIDO1, PSG6, CST6, CTSD, SLPI, SLCO3A1, NDUFS1, TREX1, ITGB6, ALDH5A1,
MGST1, EXOSC6, PEDS1, ACOX3, CNP, CAST, METTL15, ZNF316, NUDT19, CYP4F12, CPNE2, ALPP, MGST3, GSTK1, CEACAM5, RETREG2, CDS2, INF2, C1GALT1C1, CEBPB, BPIFB1, BAD, C2CD5, GNG12, CMBL,
PSG9, ATP13A1, CPVL, EVPL, MED25, METTL15P1, HDHD3, MPST, HUWE1, SPP1, HEXB, TOM1, LCP1, TNS3, BCAS1, COXFA4, TAP1, EFEMP1, CFD, COL4A1, NDUFA12, ABHD12, ALDH1A1, GNS, GALNT1,
ERCC2, B3GAT3, TMEM59, PDHX, ALDH9A1, DPP7, ZNF579, PSG1, RAB27B, GRN, CLMN, NDUFV2, STIM1, ALPI, SCAMP3, TAPBP, SFXN3, PDPR, SDF2, STRA6, CAMLG, MRPS25, TST, ADAM10, KDM5C,
CDS1, DERL2, BPHL, ATP2B4, GLDC, HSD17B10, COQ8A, PPL, ALDH4A1, SLC6A14, VANGL1, TOR1AIP1, PEX11B, CEACAM7, AHNAK2, CNIH4, ISY1-RAB43, SEL1L, CLU, BCKDHB, ECI2, HDGFL3, MAN2A1, CCDC134, NDUFC2-KCTD14,
TPRG1L, MUC1, CPD, NECTIN4, NDUFB7, ALPG, NDUFB8, GPRC5A, CIB1, TAF6L, TRIM56, CD55, CLN3, FDXR, TMEM9, GNAS, CES1, THEM6, HIGD2A, OVCA2, CEACAM1, TPRN, GOLM2, XPNPEP3, TMEM106B,
CD99, TRMT1L, WFDC2, ETHE1, CC2D1B, SUGP1, CENPC, THBS1, HID1, SYVN1, NDUFA10, EPB41L2, BRD3, GNA13, ALDH1B1, NUP35, LCN2, ACP2, DDX24, NDRG1, LARP7, TMLHE, CD2AP, RBM12, SIAE,
ZNF512B, CDYL, POLDIP3, EHHADH, TMC4, GLB1, SLC27A2, PTTG1IP, ARSA, PYCARD, COX5B, SMPDL3B, WFS1, CARMIL1, ERLEC1, PNPLA6, DDR1, PHC3, GATAD1, TAMM41, CYB5R3, SPTLC1, NDUFS4, LLGL2, MAL2,
CD46, STRBP, TAX1BP1, RAB17, RCN1, RAB25, SLC49A4, RHOT1, LAMC2, TAP2, MCAT, ANO6, ATRN, ABCB6, PGRMC1, DHRS7, TP53I11, NENF, PSG8, MSN, OGDHL, EDEM3, MPRIP, AGPAT1, SCPEP1,
NBAS, EML2, MFSD6, PRKCA, CGN, TMEM259, CLK1, CEACAM6, MT-ND5, MPZL1, PPOX, ITM2C, NDUFA2, RETREG3

Set: PMC6099292-PMIC-18-na-s008.xlsx-UP Regulated Proteins-Gene Name
Study: PMC6099292
